# reduction of food intake in response to dietary excess

Organism: Rattus norvegicus
Source: Gene Ontology annotations
Aspect: biological process
Evidence codes: IBA biological aspect of ancestor; IEA electronic annotation; IMP mutant phenotype; ISO sequence orthology; ISS sequence or structural similarity

An eating behavior process whereby detection of a dietary excess results in a decrease in intake of nutrients.

Genes annotated directly (6):
- Cckar (cholecystokinin A receptor): involved in, IMP PMID:12840200
- Cntn2 (contactin 2): involved in, ISO
- Gdf15 (growth differentiation factor 15): involved in, ISS; IBA; ISO
- Gfral (GDNF family receptor alpha like): involved in, ISO
- Guca2b (guanylate cyclase activator 2B): involved in, IEA; ISO
- Prlh (prolactin releasing hormone): acts upstream of or within, IMP PMID:19033670

Genes annotated directly: acts upstream of or within, ISO (5):
- C1qtnf4 (C1q and TNF related 4)
- Col6a1 (collagen type VI alpha 1 chain)
- Fabp1 (fatty acid binding protein 1)
- Nmur2 (neuromedin U receptor 2)
- Rmi1 (RecQ mediated genome instability 1)

Identifier: GO:0002023
Parent terms: is a eating behavior; part of response to dietary excess
